positive regulation of leukocyte migration (GO:0002687)
Mus musculus, miEAA, GO Annotations indirect mature

microRNAs (74):
mmu-let-7b-5p mmu-let-7e-5p mmu-miR-103-3p mmu-miR-1187 mmu-miR-122-5p mmu-miR-124-3p mmu-miR-126a-5p mmu-miR-129-5p mmu-miR-132-3p mmu-miR-135a-5p mmu-miR-135b-5p mmu-miR-138-5p mmu-miR-148a-3p mmu-miR-148b-3p mmu-miR-152-3p mmu-miR-15a-5p mmu-miR-181a-5p mmu-miR-1894-5p mmu-miR-1960 mmu-miR-203-3p mmu-miR-204-5p mmu-miR-208a-5p mmu-miR-212-3p mmu-miR-212-5p mmu-miR-21a-5p
mmu-miR-24-3p mmu-miR-26a-5p mmu-miR-297a-5p mmu-miR-3062-5p mmu-miR-3087-3p mmu-miR-3095-5p mmu-miR-30a-5p mmu-miR-30b-5p mmu-miR-30c-5p mmu-miR-30d-5p mmu-miR-30e-5p mmu-miR-3108-5p mmu-miR-320-3p mmu-miR-324-3p mmu-miR-329-3p mmu-miR-33-5p mmu-miR-337-3p mmu-miR-338-5p mmu-miR-340-5p mmu-miR-3470b mmu-miR-3473b mmu-miR-34b-5p mmu-miR-362-3p mmu-miR-377-3p mmu-miR-378a-3p
mmu-miR-381-3p mmu-miR-384-5p mmu-miR-425-5p mmu-miR-466a-5p mmu-miR-466d-5p mmu-miR-466e-5p mmu-miR-466f-3p mmu-miR-466i-3p mmu-miR-466i-5p mmu-miR-466k mmu-miR-466l-3p mmu-miR-466l-5p mmu-miR-466m-3p mmu-miR-466o-3p mmu-miR-466p-5p mmu-miR-504-5p mmu-miR-5101 mmu-miR-539-3p mmu-miR-669f-3p mmu-miR-677-5p mmu-miR-706 mmu-miR-758-3p mmu-miR-873a-5p mmu-miR-9-5p
